Organism: Caenorhabditis elegans
Source: ChIP-Atlas target genes
Method: ChIP-seq peaks within 1 kb of the transcription start site, averaged over public experiments; at most 1,000 genes are listed

Genes ranked by mean peak score (1000):
C26H9A.3, fbxb-58, Y62E10A.3, Y80D4G.2, sec-15, C28G1.2, Y62H9A.9, F55G7.1, serp-1.1, nhr-255, col-181, C04A11.5, ins-39, C27C12.4, C27C12.1, F17E5.2, T13C5.6, C14F11.7, mans-3, C14A11.9, rpl-11.2, pkhm-2, sdc-2, epg-7, Y51B9A.5,
asb-2, M02F4.2, Y57G11C.8, T27A8.7, clec-9, C55C3.8, ucr-2.1, glit-1, dnj-14, nmat-1, uggt-1, sor-3, K08D8.6, K08D8.1, ZK1053.2, sucl-1, Y8A9A.2, trf-2, apa-2, puf-9, atat-2, R11.4, trap-2, ile-2, lmp-1,
mgrn-1, prx-1, vha-12, eor-2, pdi-6, F02C12.3, frm-5.2, sms-2, egl-17, C36E6.2, arr-1, mdt-1.2, wshc-2, F28C10.3, ZC13.1, dhhc-9, Y62H9A.7, snrp-40.1, F08G12.3, F39E9.14, madd-3, dpy-23, lsd-1, nfya-1, ets-5,
cnnm-2, R04E5.9, T24D8.6, ucr-2.2, ZC506.1, nas-10, F46H5.2, adm-2, C18B2.4, cdk-11.2, C02B8.6, twf-2, fbxl-4, zfp-3, klp-13, sdha-1, hst-2, C31E10.6, C31E10.5, set-20, hsp-3, C15H9.5, snx-1, phf-34, sym-4,
atf-6, immt-1, F16B12.6, sre-47, unc-58, sec-16A.2, F40B5.2, glr-6, rsd-3, C01C4.3, K07E3.2, dpy-22, T04G9.6, C18B12.4, F55G7.5, stau-1, sec-22, M02D8.3, vha-15, sax-1, tmem-24, R11G1.2, bet-2, R07E4.5, R07E4.3,
smcl-1, F39C12.1, gfi-3, M163.8, M163.11, coel-1, sdc-1, mboa-7, git-1, F13C5.2, F10D7.5, kin-29, eef-1A.2, F31B12.3, nucb-1, spc-1, vps-45, rme-4, pab-2, aps-2, epn-1, lact-7, fbxa-75, rga-8, sec-3,
W05H9.4, hst-6, lin-15B, rbc-1, cyn-8, F28H6.7, F35A5.8, C52B9.4, trpp-9, C09B7.2, srd-43, selt-1.1, pqn-15, memb-1, csb-1, F53H4.4, myrf-2, srh-246, bltp-3B, lgl-1, gob-1, mtm-5, Y34B4A.7, vang-1, C02B8.7,
C24H10.2, ife-2, C25A11.2, syd-2, cebp-1, col-185, C04C11.25, lnp-1, F40F4.7, T26C11.4, F46H5.4, ceh-39, T26C11.9, C03A3.2, C09G1.2, ife-4, rbg-1, plp-2, snx-17, taf-3, akt-2, erd-2.1, pix-1, sym-3, F47G3.4,
nhr-1, dhs-25, D1005.4, D1005.10, F09C8.2, nra-3, nhr-32, T04F8.2, oga-1, F28H6.4, F52D2.7, clc-23, C36B7.6, sir-2.2, suca-1, T14G11.1, idh-2, C34F6.7, C34F6.5, lsy-2, meg-3, Y40A1A.2, K04C1.2, F17H10.1, mbk-1,
C29F7.3, ZK154.4, H35N09.2, H35N09.1, coh-1, wdr-5.2, dhhc-1, F42F12.14, dnj-7, B0272.3, dyn-1, tmbi-4, tbc-1, flwr-1, F53H4.6, C53B7.6, taf-11.1, F42F12.11, unc-115, zipt-7.2, C16B8.3, unc-97, C33A11.2, bra-1, ipla-2,
dhhc-10, F56C3.7, gly-12, apm-3, ftt-2, fbxa-190, idhb-1, C15H9.4, nhr-48, set-6, fubl-3, F23A7.1, gly-13, B0416.7, F54B11.5, unc-84, C03F11.4, sel-12, C53C11.4, srd-44, pqn-39, AC8.3, AC8.10, C11G6.2, T07F12.2,
C16H3.3, pfn-2, ekl-5, gcc-1, tbc-11, pifk-1B, T09B9.4, H40L08.1, F09B12.5, nipi-3, acl-4, rab-14, ZK816.3, Y49A10A.2, attf-5, F48F7.6, dhhc-14, Y1A5A.1, C36E8.6, got-2.2, aak-2, AC8.11, ift-81, ags-3, grk-1,
mrp-5, nfki-1, hsp-60, Y22D7AL.10, hyl-2, C52G5.2, F19C6.2, F12D9.2, ccd-5, F52H2.1, F48B9.8, C02F12.8, R08E3.3, F57G12.1, utx-1, sav-1, C17H11.2, ZC8.6, C29F7.2, M60.6, F18H3.1, ceh-93, R04A9.9, K07E3.1, C44C10.11,
K02A6.3, nkat-3, mocs-1, his-24, F35H12.1, F13C5.1, tag-294, Y61B8B.3, aco-1, T14G8.3, rund-1, Y34B4A.2, hrg-1, Y57G11C.1130, mek-1, mom-1, F54B11.9, F54B11.8, lev-9, atg-16.1, sur-5, htt-1, K09E9.4, Y47H10A.4, smvt-1,
nhx-5, daf-3, rab-6.2, C16E9.2, chup-1, spat-3, gakh-1, jmjd-3.3, pccb-1, rme-6, pigx-1, meg-4, ergi-2, sek-4, jkk-1, aex-3, F16B12.1, C33G3.6, pdi-2, K10B3.5, W04G3.5, ivns-1, sur-7, nhr-40, F11C1.7,
mrp-2, fbxa-141, hpk-1, usp-33, gas-1, aakb-1, nhr-35, K09C4.10, rgs-6, Y23H5B.3, hid-1, atf-4, T04C10.11, ent-2, aat-3, tag-123, sem-5, C05D9.7, T14F9.2, clec-223, tasp-1, rnf-113, K01G5.10, C03H12.1, pek-1,
C34F6.9, ajm-1, rabr-1, F47B7.2, piki-1, mog-4, F22F1.3, calu-1, ser-2, F47G3.3, K01A12.3, nspc-18, H28G03.2, F11C1.1, mdl-1, prmn-1, F08B12.11, Y41E3.13, C03A3.1, ergi-3, shc-3, gcy-9, bcat-1, F16B12.4, noca-2,
blos-8, W01C8.5, C23F12.4, F15G9.5, wdr-54, skr-21, F53B1.2, K08F11.1, cal-5, pmpl-1, M02E1.1, age-1, C04E7.3, R04A9.3, C25F6.1, rpl-3, pck-2, ndrr-2, cst-2, C24A8.6, vav-1, ceh-21, C11E4.8, sorf-1, clc-3,
C05E11.2, F20D1.3, acl-12, asp-19, T22B7.4, cst-1, F13E6.1, elk-2, tbc-18, T18D3.9, T18D3.1, R07E3.4, abl-1, F53B3.5, tsp-9, cytb-5.1, R04E5.7, tatn-1, C15H9.9, F20B6.9, scd-1, ZK470.2, spr-3, cdf-1, glr-8,
C35B8.3, act-4, crt-1, C14A11.2, C04A11.2, tmed-12, dim-1, W05H7.1, plpp-1.3, K11G12.6, T10B10.4, sru-48, metl-9, T13G4.4, eef-1A.1, ztf-13, gln-1, lpr-3, rfc-4, C07D8.6, sedl-1, C39D10.1, mxl-3, F46H5.3, sek-3,
vem-1, fah-1, tag-52, hsp-25, cTel55X.1, fbxa-221, mai-1, gpd-2, atrn-1, vwa-8, skr-19, rgs-8.2, C49F5.6, dgk-2, T14B1.1, mct-6, K08B5.1, mrps-28, clc-2, F59D12.5, R08B4.3, Y71A12B.12, rgs-8.1, ZK1248.17, unc-82,
F08G12.5, H41C03.3, srdf-2.2, F39D8.3, gid-2, tag-275, vps-52, F44A6.4, set-21, rpl-7A, T23C6.4, Y7A5A.2, Y7A5A.13, hpl-1, egg-5, iff-2, F54C9.14, rpl-15, K11H12.8, K11H12.1, C18A11.3, H18N23.2, C45B2.6, unc-78, sft-4,
toca-1, ugt-50, C25F6.6, F54E4.3, cdc-48.1, pcyt-1, T24B8.3, C44C1.1, eelo-2, ZK154.6, ZK154.5, str-52, srbc-20, mdt-26, T01C8.2, C05G5.7, Y73B3A.4, F02C12.1, ift-43, fut-3, unc-18, srxa-9, F11C1.4, got-1.2, lin-14,
mob-2, F28H6.6, cox-5A, xol-1, cah-4, K09E9.3, K04G11.1, M163.1, rpl-35, F09E10.6, C26B9.1, F56C3.1, taf-7.1, tbc-7, T22E5.6, cct-8, Y55F3AR.2, F57G12.2, F21H12.3, unc-7, ints-8, F26F2.7, alg-1, irld-1, klp-6,
nhr-3, Y105C5A.10, gap-2, dao-4, ZC373.5, rpl-12, lin-54, apt-9, gpx-5, T04C10.3, K08B5.2, chd-3, K04C1.3, Y105C5A.1, F11C1.10, C04A2.15, chtl-1, R04E5.8, F55D10.4, asns-2, rpa-2, pgp-6, paf-2, Y73B3A.1, C33E10.1,
cgef-1, Y73B3A.20, tos-1, F41B4.3, ced-8, nssp-79, T18D3.6, peb-1, set-30, fbxa-90, efl-1, kin-2, set-16, drr-2, Y59A8B.24, rpl-18A, Y17G9B.5, F49E2.5, sym-1, cyc-2.1, cka-2, F09E10.7, twk-21, ZK899.1, znf-474,
ttyh-1, kin-20, K07E3.4, F19G12.3, Y39E4B.6, cyp-14A4, F55C5.17, Y81B9A.2, hosl-1, B0284.3, C26B9.6, sid-5, inx-3, C55B6.1, ubc-22, ubc-21, cas-1, cmtr-1, F52B10.3, trap-3, sec-61.B, unc-1, Y39B6A.43, rgs-2, F59C12.4,
lgc-25, ubql-1, pdi-3, fln-2, vhl-1, dhs-30, Y102A11A.9, rps-3A, ifet-1, mrp-4, C28G1.10, T22B2.3, pfk-1.1, Y105C5A.1272, Y105C5A.1268, mpc-1, C11H1.7, F26F2.8, inx-2, nrde-3, C23H4.6, nlf-1, F55A4.13, gmap-2, hsd-2,
emre-1, mab-7, fkb-6, F31D4.2, mlc-2, W09C5.12, spcs-3, K12H4.5, F43B10.1, rocf-1, pqn-71, K12H4.3, T27A10.2, srxa-8, sex-1, mig-15, tni-1, tnt-2, Y43F4A.4, cnk-1, xtr-2, ZK380.6, hlb-1, C06A1.6, rps-28,
Y41D4B.4, reps-1, gtf-2F2, Y39B6A.37, Y7A5A.6, Y7A5A.25, F49H12.3, F49H12.2, F35B3.7, sng-1, crn-4, hrg-13, pqn-51, K11D12.14, lgc-26, acs-17, rpl-5, col-38, gpap-1, scpr-1, dlg-1, C50F4.6, F08G12.1, Y25C1A.8, rps-19,
hsr-9, F13D2.1, nhr-141, F53B1.9, his-37, mksr-1, ntl-11, tba-1, cox-5B, ncam-1, tra-4, mup-2, pqn-65, rps-20, ekl-4, K09F5.4, csq-1, D1053.4, swsn-1, Y57G11C.5, Y62H9A.16, C17H11.4, F39H12.1, acr-12, F56C3.8,
vig-1, pqn-87, Y62H9A.13, hsp-1, hat-1, M03C11.3, F34H10.4, C14A11.5, hil-3, lfi-1, svh-5, dct-11, latd-1, spe-15, H42K12.3, nkb-3, tim-1, Y75B8A.23, igcm-4, igcm-3, F28H6.8, ceh-89, F13B9.2, tsct-1, gmap-1,
D2021.4, mig-23, Y59E1A.4, mboa-3, Y18D10A.4, haf-3, F57A10.2, clec-196, sulp-7, W04G3.13, mdt-19, apb-1, frm-3, cup-14, his-68, his-67, alg-5, C36B7.3, cbp-1, mrck-1, rib-1, ctbp-1, ndub-8, lgc-11, F19G12.9,
M79.2, let-4, ugt-24, C49A9.6, AH9.3, rgs-9, dve-1, F18G5.6, tra-3, dld-1, nspg-9, drap-1, W09G10.9, T22B7.7, tbx-32, acr-2, K02E10.6, K02E10.4, lam-2, adt-2, T04G9.4, wrt-5, pcn-1, nhr-47, dnj-19,
aqp-7, alh-10, hex-3, fbxb-85, tmie-1, syx-2, sma-9, dyc-1, sec-61.G, F32D8.13, aex-5, F46C8.8, lgc-47, F32D8.7, tmyb-1, ZK402.2, ZK402.1, nlp-4, F40E10.5, col-85, acdh-7, tag-340, nhl-2, C14A11.6, mkk-4,
Y105E8A.14, F31A3.5, K09E9.1, C49F8.14, M03B6.4, sod-3, C08A9.3, sfxn-1.5, K09A9.6, egl-30, C53H9.4, acly-1, nhr-71, F59C6.18, trk-1, nas-39, ncs-4, atg-2, F11D5.1, chmp-7, zip-2, his-40, his-38, nnt-1, W07G1.1,
gst-27, gst-26, ntl-2.1, srsx-6, M02E1.3, F07H5.13, try-3, best-9, T22B7.22, npp-8, tbc-16, col-166, mes-1, C41A3.2, F44E5.4, C09B9.7, C34C12.8, C26B9.3, sri-5, rsr-1, nhr-28, F52E10.4, unc-96, F46C3.7, F31A3.3,
Y40A1A.3, pdk-1, tag-278, wip-1, larp-1, unc-2, cox-6B, nduc-2, Y71H2AM.20, idpp-5, nhr-25, R07E5.11, tbc-12, slc-25A21, Y40C7B.4, rps-24, hsp-12.3, F38E11.9, pot-3, B0310.1, K10B3.1, C15C7.4, sco-1, C01F1.6, eel-1,
C34D10.5, K06A9.3, K06A9.2, lin-9, lbp-2, lbp-1, aakg-4, cnp-3, T01B4.3, hel-1, C26D10.4, B0563.6, tub-2, Y71G12A.5, gcy-33, cpr-9, pcdr-1, rps-16, mut-15, fib-1, fust-1, rml-4, R11G1.7, R11G1.11, F14B8.6,
E01G6.2, mcrs-1, atp-1, rpl-37A, bop-1, pqn-59, Y43F8B.2, acp-5, mig-5, cct-1, F48D6.4, cye-1, K12H4.6, ipla-3, F46C3.6, sto-4, ptr-4, slt-1, suox-1, ins-13, B0410.3, Y62H9A.15, Y62H9A.11, C14E2.11, kynu-1

Factor: dpy-27 (Chromosome condensation protein dpy-27)
